MP_DECREASED_TAIL_PIGMENTATION
Mus musculus, MSigDB 2026.2.Mm, Mammalian Phenotype Ontology

visually detectable dilution of pigment present on the tail surface

Exact source: MP:0011277

Members (18):
Ap3b1, Bloc1s3, Fscn1, Hcfc1, Hps1, Hps5, Kit, Kitl, Lyst, Mc1r, Mitf, Myo10, Mysm1, Oca2, Pax3, Rack1, Sox10, Tpcn2
